Phenotype: decreased level of iron ion starvation-induced proteins
Species: Schizosaccharomyces pombe
Database: PomBase single-locus phenotype annotations
Description: A cell phenotype observed in the vegetative growth phase of the life cycle in which the amount of protein encoded by genes normally induced during iron ion starvation measured in a cell is lower than normal.
Identifier: FYPO:0005368
Synonyms: decreased level of iron ion depletion-induced proteins; decreased level of iron ion deprivation-induced proteins; decreased level of iron ion starvation-induced proteins during vegetative growth; decreased level of proteins expressed during iron ion starvation; decreased level of proteins induced by iron ion starvation; decreased protein level of genes (normally) induced during iron starvation
Parent terms: is a decreased protein level during vegetative growth

Genes whose perturbation gives this phenotype (2):
- hip1 (histone chaperone Hip1): hip1delta (deletion, transcript expression level) PMID:19620282
- slm9 (histone H3.3-H4 chaperone, HIR complex WD repeat subunit Hip2): slm9delta (deletion, transcript expression level) PMID:19620282
